Disease: congenital hydrocephalus 2
Species: Homo sapiens
Database: Alliance of Genome Resources disease annotations
Description: A congenital hydrocephalus that has material basis in homozygous mutation in the MPDZ gene on chromosome 9p23.
Identifier: DOID:0070683
Synonyms: Congenital Hydrocephalus 2, with or without Brain or Eye Anomalies; HYC2; HYDROCEPHALUS, CONGENITAL, 2, WITH OR WITHOUT BRAIN OR EYE ANOMALIES; MPDZ-RELATED CONDITION; Nonsyndromic Hydrocephalus, Autosomal Recessive 2
Parent terms: is a autosomal recessive disease; is a congenital hydrocephalus
Evidence codes: IAGP association of genotype and phenotype

Associated genes (1):
- MPDZ (multiple PDZ domain crumbs cell polarity complex component): implicated, IAGP
